Disease: erythroleukemia
Species: Homo sapiens
Database: Rat Genome Database disease ontology annotations
Description: An acute erythroid leukemia characterized by the presence of at least 50% erythroid precursors and at least 20% myeloblasts in the bone marrow.
Identifier: DOID:0080916
Synonyms: Acute Erythroblastic Leukemia; acute erythroblastic leukemias; acute myeloid leukemia, M6; Di Guglielmo's Disease; Di Guglielmo Disease; Di Guglielmos Disease
Parent terms: is a myeloid neoplasm; is a acute erythroid leukemia
Child terms with annotated genes: Acute Erythroleukemia (9); Familial Erythroleukemia (1)
Evidence codes: EXP inferred from experiment

Genes annotated directly (3):
- CAD (carbamoyl-phosphate synthetase 2, aspartate transcarbamylase, and dihydroorotase): EXP from CTD PMID:38827
- DHODH (dihydroorotate dehydrogenase (quinone)): EXP from CTD PMID:38827
- UMPS (uridine monophosphate synthetase): EXP from CTD PMID:38827

Further genes annotated to more specific terms (10):
ERBB3 KMT2A HOXB9 TP53 RB1 FLT3 NPM1 GFI1B NUP98 DDX41
